# TG(18:0/22:6(4Z,7Z,10Z,13Z,16Z,19Z)/22:1(13Z))

Organism: Homo sapiens
Source: Harmonizome dataset HMDB Metabolites of Enzymes
Set type: metabolite
Association: protein-metabolite associations by manual literature curation
Measurement: association by literature curation

Genes (34):
APOC3, MOGAT2, SLC27A1, CPT1B, LIPG, DGAT2, PLB1, CPT1A, APOE, CETP, MTTP, CPT2, PNPLA4, APOA1, DGAT1, APOB, PNLIP, LIPC, CD36, LIPA, PNLIPRP1, LIPF, MOGAT3, MGLL, PNLIPRP2,
MOGAT1, CES1, PNPLA3, LPL, APOA5, LIPE, APOA4, CEL, P4HB

Link: http://www.hmdb.ca/metabolites/HMDB45434
